# threonine-type endopeptidase activity

Organism: Candida dubliniensis CD36
Source: Gene Ontology annotations
Aspect: molecular function
Evidence codes: IEA electronic annotation

Catalysis of the hydrolysis of internal peptide bonds in a polypeptide chain by a mechanism in which the hydroxyl group of a threonine residue at the active center acts as a nucleophile.

Genes annotated directly (3):
- PRE2 (proteasome core particle subunit beta 5): enables, IEA
- PUP1 (proteasome core particle subunit beta 2): enables, IEA
- PRE3 (proteasome core particle subunit beta 1): enables, IEA

Identifier: GO:0004298
Synonyms: threonine endopeptidase activity
Parent terms: is a endopeptidase activity; is a threonine-type peptidase activity
